SOX30 (SRY-box transcription factor 30)
Homo sapiens, ChEA3 tissue library, innate immunity

Content: genes co-expressed with the factor in samples of this tissue

Co-expressed genes (300):
RP11-638L3.4, RP11-74E24.2, CYP4F12, RPL5P12, DENND10P1, TRPM1, FABP5P11, TAS2R14, RP11-605F14.2, C8G, FRG1JP, C16orf46, CDC42P5, GOLGA8DP, GOLGA8EP, DAOA, TMEM238, POLH, ZNF417, INHCAP, RP11-554D14.2, S100A5, SEPTIN7P9, MYL11, YAE1,
RP11-369K16.1, PHB1P20, GRAP2, CAGE1, CCNP, GPR143, PIN4P1, RAD1P2, AC104978.1, ADAM6, MTCO2P33, RP5-828K20.1, RP11-1360M22.2, RP11-810K23.6, ELOCP20, RP1-207H1.2, ELOCP28, RP11-93O14.1, ANOS2P, TNPO1P2, RPL21P106, SAMD11P1, TNPO1P3, ENPP7P6, ATP5MGP3,
RP11-950K24.2, ZNF488, RP11-58K22.2, RP4-535B20.2, ZNF962P, TCEA1P4, RPS26P47, ZNF355P, LMAN1L, ARGFXP2, CBLN4, RP11-3D23.1, ILDR1, AP002884.2, FA2H, IL3, DNAH8, IGKV4-1, RP11-216N14.7, RP11-673D15.7, RP11-468E2.6, TRAF6P1, CTC-421K24.1, RPS11P7, PLPP7,
UBA52P5, GAPDHP42, IGHJ2, CHADL, ZNF683, PLIN4, CENPCP1, SEL1L2, MLYCD, CTSV, SUMO4, RP11-643G16.4, PSORS1C1, RPS7P7, RP11-355O1.7, AC098614.2, ABCD2, MRGPRF, NAIF1, MSNP1, TATDN1, FANCC, PPP1R2P1, SLC35G1, RP11-123C21.2,
H4C16, RP11-894J14.5, GINS3, RP11-6L6.2, ADGRF3, RPS18P9, AL358852.1, MUC15, AGRP, PABPC1P3, CGA, CCT8P1, NTAN1P2, LYPD4, TIMP4, PMS2P4, SH3RF2, PRKXP1, CENPC, IGHV4-34, ZBTB8OSP2, CCR10, PTGES3L-AARSD1, RPS10P14, C4orf17,
RPS16P5, EEF1DP2, CH17-296N19.1, L3MBTL1, RSPH14, TPH1, TSPAN12, RP11-466F5.6, TRIM60, ZNF582, CCDC138, SLC35F4, FLACC1, MIPEPP3, IPO11, CLYBL, ZNF708, SNX31, METTL21EP, MEIKIN, EMC7, RP11-553N16.1, SLC39A9, GSTT1, PMS1,
RP11-302B13.5, SHLD3, DHX37, ZNF530, HNRNPCP4, MKRN2OS, PIP5KL1, PTCD2, PREB, RPA1, IDNK, EIF1AY, BLK, CFAP184, LDAH, CHIC1, EIF5AP2, TMA16, RPL23AP37, C11orf65, EGLN1P1, SWSAP1, SRP54-AS1, PRSS21, RHOXF2,
SRD5A3, NUDT8, FAM86B1, ARMC6, NUDT22, HEXIM2, CEP43, UVSSA, CCDC7, RP3-499B10.3, PIWIL1, AC104532.2, FDX1, RP11-567M21.3, RDH5, TSTD3P, RP11-118H4.1, UBXN8, CNTNAP3, RPL5P5, NPAT, HINT2, KLF2P2, ENPP7P1, STBD1,
CDH26, ZNF507, RAF1, CRIPT, PNPLA3, USP51, PDHB, STRA13, TSSK6, RP11-244J10.1, NIPSNAP3B, C6orf163, NCR3, SNHG33, POTEH, SETD9, ABHD6, C11orf58, CFAP68, GTF2IP11, POC5, MBIP, TSEN54, MFSD2B, ALG1,
GGT7, LDHC, LRTM3, ERG28, RP13-93L13.2, TRAF6, KLHL3, FAM174C, ANKRD20A3P, BAG5, FDX2, DUSP18, FMO9P, MACROD1, HAGHL, LIAS, F8A2, ABCC11, PEX10, FAM110D, POLG2, RP11-411B6.6, SDR39U1, SMUG1, PWWP2A,
RP3-393P12.1, ST6GALNAC2, ZNF35, AC073072.1, ZNF737, TMEM35B, LBX2, RP11-244E17.1, RP11-43F13.1, NPHP3-ACAD11, WNT9B, HNF1A, TBX21, GTF2H1, CHODL, QPCT, TTLL10, NUCKS1P1, HNRNPA1P4, ATG4C, CCDC107, CTD-2124B8.2, RPL23AP74, RP11-790I12.4, RP11-42I10.3,
APOC1P1, CH17-223I5.10, TMEM143, DPH3, AC137527.2, IGHD2OR15-2A, IGHD2OR15-2B, KRTAP19-9P, ELOCP5, RP11-407P18.1, SNX3P1Y, RP11-289E15.1, CFTRP2, MTATP6P30, CTD-2151L9.2, AMDHD1, RP11-361A23.1, OR5BN1P, AC006390.4, RP11-536C10.5, ZHX1-C8orf76, DEFB108A, AC004022.7, RP4-710L4.2, AC087651.1
